Organism: Homo sapiens
Source: Harmonizome dataset Rummagene Transcription Factor Associations 2026
Set type: transcription factor
Association: gene-transcription factor associations from automated text-mining of biomedical literature
Measurement: association by text-mining

Genes (44):
COL9A1, COL27A1, CPEB2, CMTM6, COX11, CLDN34, CMPK1, COMMD10, CKAP4, CLCN4, COPB1, CITED4, CLDN5, CLDN1, COBLL1, CORO1B, CNOT3, COL6A5, IL6ST-DT, CLDN20, COL22A1, COA8, CLEC3B, COPB2, COG6,
CLDND2, CLEC16A, CMIP, CNTNAP4, CLDN12, CPB2, CNPY2, COX14, COG5, COL18A1, COPS2, CNEP1R1, CNNM2, CNIH1, COMTD1, COMMD7, CLCN7, CNOT6L, CLASRP

Set: PMC12211054-spectrum.00100-25-s0002.pdf-57-CIC_CIC
Study: PMC12211054
